Brain - Cerebellar Hemisphere Female 40-49
Homo sapiens, Enrichr library GTEx Tissues V8 2023

Set type: genes expressed above or below average in a tissue or tissue sample
Resource: https://gtexportal.org/home/

Up-regulated or higher (100):
ADAM22, AKAIN1, ALS2, BARHL1, BARHL2, BSPH1, CA10, CACNA1A, CADPS2, CALN1, CAMK4, CAMKK2, CBLN1, CBLN3, CCDC175, CCDC177, CHD7, CHN2, CHRNA6, CLVS2, CNPY1, CNTN6, COL13A1, CRTAM, DIRAS2,
DISP2, EN2, ETV1, FAM131C, FAT2, FSTL5, GABRA6, GALNT13, GCSAML, GPR137C, GPR158, GRIA4, GRIK2, GRM1, GRM4, KCNA1, KCNC1, KCND2, KCNJ3, KCNK9, KLHL3, LCN8, LGALS16, LHX1, MAB21L1,
MEGF11, MKRN2OS, MMP24, MTCL1, MTCL2, MYT1, NEUROD1, NEUROD2, NPFFR1, NREP, NRXN3, OR1F1, PAK5, PAX6, PCDHA5, PCDHA8, PCDHGC4, PKIB, PPFIA4, PPM1H, PRSS51, PSD3, RAB37, RELN, RIMS1,
RIT2, SHF, SPHKAP, SRGAP2B, SRRM3, ST8SIA5, STH, SYT2, SYT4, SYT9, TIAM1, TMC2, TMEM178A, TRIM67, TRPM3, VSX1, XKR7, ZBTB18, ZIC1, ZIC2, ZIC3, ZIC4, ZIC5, ZNF382, ZNF521
